GO term: phthalate metabolic process
Species: Rattus norvegicus
Database: Gene Ontology annotations
Description: The chemical reactions and pathways involving phthalate, the anion of phthalic acid. Phthalic acid diesters are used industrially in the production of a variety of household and consumer goods including plastic polymers, lubricating oils, and carriers for perfumes in cosmetics, while phthalic acid itself is used industrially as a plasticizer. Terephthalate is used in the synthesis of polyethylene terephthalate (polyethene terephthlate, abbreviated PET or PETE), a plastic polymer with many commercial uses.
Identifier: GO:0018963
Synonyms: phthalate metabolism; phthalic acid metabolic process; phthalic acid metabolism
Parent terms: is a benzene-containing compound metabolic process; is a dicarboxylic acid metabolic process
Aspect: biological process
Evidence codes: IEP expression pattern

Genes annotated directly (4):
- Srd5a2 (steroid 5 alpha-reductase 2): involved in, IEP PMID:20954080
- Cyp19a1 (cytochrome P450, family 19, subfamily a, polypeptide 1): involved in, IEP PMID:20920559
- Cmpk1 (cytidine/uridine monophosphate kinase 1): involved in, IEP PMID:16400681
- Th (tyrosine hydroxylase): involved in, IEP PMID:21145954
